# GANETESPIB

Organism: Homo sapiens
Source: Probes & Drugs

Targets (4):
- HSP90B1 (heat shock protein 90 beta family member 1): biochemical pActivity 7.42
- TRAP1 (TNF receptor associated protein 1): biochemical pActivity 7.36
- HSP90AB1 (heat shock protein 90 alpha family class B member 1): biochemical pActivity 8.3
- HSP90AA1 (heat shock protein 90 alpha family class A member 1): inhibitor; biochemical pActivity 8.65
